diltiazem pharmacodynamics pathway
Rattus norvegicus, Rat Genome Database Pathway Ontology annotations

The pathway of diltiazem-target interaction and of the biochemical or physiological responses to drug. The drug is an L-type calcium channel blocker used in the treatment of hypertension and other cardiovascular conditions. Genetic variations can cause differences in the response of the organism to the drug.

Identifier: PW:0002078
Parent terms: is a diltiazem drug pathway
Evidence codes: ISO sequence orthology

Genes annotated directly: ISO from SMPDB (59):
Abcc8, Abcc9, Adrb1, Agtr1a, Atp1a1, Atp1a2, Atp1a3, Atp1a4, Atp1b1, Atp1b2, Atp1b3, Atp1b4, Atp2a2, Cacna1c, Cacna1g, Cacna1h, Cacna2d2, Cacnb1, Calm1, Chrm2, Dlg1, Fxyd2, Hcn4, Itpr1, Kcna5,
Kcnd3, Kcne1, Kcne2, Kcnh2, Kcnip2, Kcnj11, Kcnj2, Kcnj3, Kcnj4, Kcnj5, Kcnj8, Kcnk1, Kcnq1, Mylk, Plcb1, Pln, Prkaca, Prkar1a, Ryr2, Scn5a, Slc8a1, Snta1, Sntb1, Sntb2, Tnnc1,
Tnnc2, Tnni1, Tnni2, Tnni3, Tnnt1, Tnnt2, Tnnt3, Tpm1, Tpm2
